GO term: TRAPPI protein complex
Species: Xenopus tropicalis
Database: Gene Ontology annotations
Description: A complex that tethers COPII vesicles at ER-Golgi intermediate compartment. Its role in this part of the vesicular transport may start at the ER exit sites. Binds to a component of the COPII coat. In yeast it includes the following subunits: Bet3 (as homodimer), Bet5, Trs20, Trs23, Trs31, Trs33 which are regarded as the core subunits of all TRAPP complexes in yeast.
Identifier: GO:1990070
Synonyms: TRAPP core complex
Parent terms: is a TRAPP complex; part of endoplasmic reticulum-Golgi intermediate compartment
Aspect: cellular component
Evidence codes: IBA biological aspect of ancestor

Genes annotated directly (1):
- trappc5 (trafficking protein particle complex subunit 5): part of, IBA
